18S rRNA (adenine(1779)-N(6)/adenine(1780)-N(6))-dimethyltransferase activity
Bos taurus, Gene Ontology annotations

Catalysis of the reaction: 4 S-adenosyl-L-methionine + adenine(1779)/adenine(1780) in 18S rRNA = 4 S-adenosyl-L-homocysteine + N(6)-dimethyladenine(1779)/N(6)-dimethyladenine(1780) in 18S rRNA.

Identifier: GO:0052909
Parent terms: is a rRNA (adenine-N6,N6-)-dimethyltransferase activity
Aspect: molecular function
Evidence codes: IEA electronic annotation; ISS sequence or structural similarity

Genes annotated directly (1):
- DIMT1 (DIM1 rRNA methyltransferase and ribosome maturation factor): enables, IEA; ISS
